Organism: Mus musculus
Source: Alliance of Genome Resources curated wild-type expression
Aspect: anatomical structure

Genes expressed here (33):
- Bmp2 (bone morphogenetic protein 2): (TS26, immunohistochemistry) PMID:14688221
- Bmp4 (bone morphogenetic protein 4): (TS26, immunohistochemistry) PMID:14688221
- Cpne7 (copine VII): (TS26, immunohistochemistry) PMID:30863901
- Dlx2 (distal-less homeobox 2): (TS26, immunohistochemistry) PMID:7554927
- Dusp10 (dual specificity phosphatase 10): (TS27, immunohistochemistry) PMID:29445242
- Etv5 (ets variant 5): (TS26, RNA in situ) PMID:22639370
- Fgf4 (fibroblast growth factor 4): (TS26, immunohistochemistry) PMID:14688221
- Fhl2 (four and a half LIM domains 2): (TS26, immunohistochemistry) PMID:22461197
- Foxb1 (forkhead box B1): (TS26, RNA in situ) PMID:22639370
- Foxj1 (forkhead box J1): (TS26, immunohistochemistry) PMID:18723525
- Hgf (hepatocyte growth factor): (TS26, RNA in situ) PMID:8408200
- Hmga2 (high mobility group AT-hook 2): (TS26, RNA in situ) PMID:22639370
- Hnrnpr (heterogeneous nuclear ribonucleoprotein R): (TS26, RNA in situ) PMID:22639370
- Hoxb6 (homeobox B6): (TS26, RNA in situ) PMID:22639370
- Hoxc12 (homeobox C12): (TS26, RNA in situ) PMID:22639370
- Hsp90ab1 (heat shock protein 90 alpha (cytosolic), class B member 1): (TS26, RNA in situ) PMID:22639370
- Lin28a (lin-28 homolog A): (TS26, immunohistochemistry) PMID:28683410
- Lin28b (lin-28 homolog B): (TS26, immunohistochemistry) PMID:28683410
- Lsm4 (LSM4 homolog, U6 small nuclear RNA and mRNA degradation associated): (TS26, RNA in situ) PMID:22639370
- Map1lc3a (microtubule-associated protein 1 light chain 3 alpha): (TS26, immunohistochemistry) PMID:23052835
- Mcm5 (minichromosome maintenance complex component 5): (TS26, RNA in situ) PMID:22639370
- Mdk (midkine): (TS26, RNA in situ) PMID:7698992
- Mxi1 (MAX interactor 1, dimerization protein): (TS26, RNA in situ) PMID:22639370
- Nell1 (NEL-like 1): (TS26, immunohistochemistry) PMID:23264108
- Nucleolin (nucleolin multifunctional protein): (TS26, immunohistochemistry) PMID:17562718; (TS26, RNA in situ) PMID:17562718
- Pa2g4 (proliferation-associated 2G4): (TS26, RNA in situ) PMID:22639370
- Pitx3 (paired-like homeodomain transcription factor 3): (TS26, RNA in situ) PMID:22639370
- Rps10 (ribosomal protein S10): (TS26, RNA in situ) PMID:22639370
- Sdc4 (syndecan 4): (TS26, immunohistochemistry) PMID:25174688
- Tmsb10 (thymosin beta 10): (TS27, RNA in situ) PMID:24623079
- Tmsb4x (thymosin, beta 4, X chromosome): (TS27, RNA in situ) PMID:24623079
- Wnt10b (WNT family member 10B): (TS26, immunohistochemistry) PMID:14688221
- Ybx3 (Y box protein 3): (TS26, RNA in situ) PMID:22639370

Structure: late bell stage tooth
Identifier: EMAPA:36745
Parent terms: is a bell stage tooth
